microRNA set: reproductive process (GO:0022414)
Species: Homo sapiens
Database: miEAA, GO Annotations indirect mature

microRNAs (11):
hsa-miR-1908-5p, hsa-miR-211-3p, hsa-miR-335-5p, hsa-miR-3937, hsa-miR-4270, hsa-miR-4441, hsa-miR-663a, hsa-miR-6754-5p, hsa-miR-6787-5p, hsa-miR-6809-5p, hsa-miR-711
